Disease: retinitis pigmentosa 4
Species: Homo sapiens
Database: Rat Genome Database disease ontology annotations
Description: A retinitis pigmentosa that has material basis in mutation in the RHO gene on chromosome 3q22.
Identifier: DOID:0110372
Synonyms: rhodopsin-related retinitis pigmentosa; RP4
Parent terms: is a autosomal dominant disease; is a autosomal recessive disease; is a retinitis pigmentosa
Evidence codes: EXP inferred from experiment; IAGP association of genotype and phenotype; ISS sequence or structural similarity

Genes annotated directly (1):
- RHO (rhodopsin): EXP from CTD; IAGP from ClinVar; IAGP from OMIM; 25 more
